RNA polymerase II CTD heptapeptide repeat S2 phosphatase activity
Homo sapiens, Gene Ontology annotations

Catalysis of the reaction: RNA polymerase II large subunit CTD heptapeptide repeat--phospho-L-serine (consensus YSPTSPS)(position 2) + H2O = RNA polymerase II large subunit + phosphate.

Identifier: GO:0180006
Synonyms: RNA polymerase II C-terminal domain S2 phosphatase activity
Parent terms: is a RNA polymerase II CTD heptapeptide repeat phosphatase activity
Aspect: molecular function
Evidence codes: IDA direct assay

Genes annotated directly (1):
- PPP2CA (protein phosphatase 2 catalytic subunit alpha): enables, IDA (has input POLR2A; occurs in chromatin) PMID:33243860; IDA (has input POLR2A; occurs in chromatin) PMID:34004147
